G63628AV
Homo sapiens, Enrichr library GlyGen Glycosylated Proteins 2022

Set type: proteins carrying a glycan
Resource: https://www.glygen.org/

Genes (26):
CSN3, PRG4, MUC2, LTF, PTPRC, MMP9, IFNA2, CGB3, LAMP2, GRN, CGA, MUC5B, IL18BP, MUC1, PSAP, CSN1S1, APOE, ZP3, MUC4, LAMP1, NBR1, LTBP1, SELPLG, MUC5AC, CD59,
YIPF3
